Organism: Homo sapiens
Source: Harmonizome dataset HMDB Metabolites of Enzymes
Set type: metabolite
Association: protein-metabolite associations by manual literature curation
Measurement: association by literature curation

Genes (9):
SLC22A3, SLC22A1, ABCG2, SLC31A1, SLC22A2, CYP1A1, CYP1A2, CYP2E1, CYP1B1

Gene list: Oxaliplatin
A platinum coordination entity that has formula C6H14N2.C2O4.Pt. (Chemical Entities of Biological Interest Ontology, CHEBI_31941)
Link: http://www.hmdb.ca/metabolites/HMDB14667
